Organism: Homo sapiens
Source: miEAA, miRTarBase mature

microRNAs (1):
- hsa-miR-210-3p

microRNA set: TP53I11
